# autosomal dominant nonsyndromic deafness 6

Organism: Xenopus tropicalis
Source: Alliance of Genome Resources disease annotations
Evidence codes: IEA electronic annotation

An autosomal dominant nonsyndromic deafness that is characterized by prelingual onset and low frequency progressive hearing loss and has material basis in mutation in the WFS1 gene on chromosome 4p16.

Associated genes (1):
- wfs1 (Wolfram syndrome 1 (wolframin)): implicated via orthology, IEA based on WFS1 (Hsa)

Identifier: DOID:0110584
Synonyms: autosomal dominant deafness 6; AUTOSOMAL DOMINANT NONSYNDROMIC HEARING LOSS 6; Deafness, Autosomal Dominant 14; Deafness, Autosomal Dominant 38; DFNA14; DFNA38
Parent terms: is a autosomal dominant nonsyndromic deafness
